Organism: Homo sapiens
Source: CellMarker 2.0
Tissue: Peripheral blood
Condition: normal

Marker genes (17):
- CD14 (CD14 molecule): experiment (PMID 25799053, 34721400)
- CD33 (CD33 molecule): experiment (PMID 25799053)
- CDKN1C (cyclin dependent kinase inhibitor 1C): experiment (PMID 35111153)
- CEACAM8 (CEA cell adhesion molecule 8): reported as CD66b; experiment (PMID 25799053)
- CSF1R (colony stimulating factor 1 receptor): experiment (PMID 35111153)
- DR: experiment (PMID 31354747)
- FCGR3A (Fc gamma receptor IIIa): reported as CD16; experiment (PMID 25799053, 31354747, 33936072, 34012444, 34721400, 35111153)
- FCN1 (ficolin 1): experiment (PMID 35111153)
- FUT4 (fucosyltransferase 4): reported as CD15; experiment (PMID 25799053)
- HLA-DR: experiment (PMID 25799053)
- IL3RA (interleukin 3 receptor subunit alpha): reported as CD123; experiment (PMID 25799053)
- ITGAM (integrin subunit alpha M): experiment (PMID 25799053)
- ITGAX (integrin subunit alpha X): experiment (PMID 25799053)
- LYZ (lysozyme): experiment (PMID 35111153)
- PTPRC (protein tyrosine phosphatase receptor type C): reported as CD45; experiment (PMID 34012444)
- TNFRFA1: experiment (PMID 34721400)
- TNFRFB2: experiment (PMID 34721400)

Cell type: Non-classical monocyte, Peripheral blood
Cell Ontology: CL:0000875
Papers: A method for identification and analysis of non-overlapping myeloid immunophenotypes in humans. PloS one 2015 (PMID 25799053) | CD4 + CD25 + LAG3 + T Cells With a Feature of Th17 Cells Associated With Systemic Lupus Erythematosus Disease Activity. Frontiers in immunology 2019 (PMID 31354747) | Single-Cell RNA Sequencing Analysis of the Immunometabolic Rewiring and Immunopathogenesis of Coronavirus Disease 2019. Frontiers in immunology 2021 (PMID 33936072) | Immunological Biomarkers of Fatal COVID-19: A Study of 868 Patients. Frontiers in immunology 2021 (PMID 34012444) | Immune Response in Severe and Non-Severe Coronavirus Disease 2019 (COVID-26) Infection: A Mechanistic Landscape. Frontiers in immunology 2021 (PMID 34721400) | Single-Cell Transcriptome Analysis of Chronic Antibody-Mediated Rejection After Renal Transplantation. Frontiers in immunology 2022 (PMID 35111153)
